Transcription factor: Keap1 (kelch-like ECH-associated protein 1)
Species: Mus musculus
Database: TFLink, small-scale evidence

Targets (1):
- Nfe2l2 (nuclear factor, erythroid derived 2, like 2): inferred by curator [TRRUST]; PMID 20416283, 29087512
